Life stage: 115 min post first-cleavage Ce
Species: Caenorhabditis elegans
Database: WormBase development annotations
Description: The time period encompassing the 115th minute post first cleavage at 20 Centigrade with respect to Sulston's lineage tree.
Identifier: WBls:0000226
Parent terms: is a occurrent; is a C. elegans life stage occurring during gastrulation; part of gastrulating embryo Ce

Genes expressed at this stage: WBPaper00040986 (26):
nhr-2 pal-1 tps-2 hnd-1 med-2 tbx-38 hsp-3 hmg-11 aptf-4 tbx-37 ref-1 B0310.2 pha-4 egl-27 lsy-27 hlh-26 tbx-11 his-72 pes-1 tbx-8 sdz-28 sdz-38 end-3 hlh-1 sea-1
F38C2.7
